Phenotype: increased CD4-positive, CD25-positive NK T cell number
Species: Mus musculus
Database: Mouse Genome Informatics, Mammalian Phenotype annotations of single-gene genotypes
Description: increase in the number of CD4-positive NK T cells expressing the activation marker CD25
Identifier: MP:0013883
Parent terms: is a increased CD4-positive NK T cell number; is a abnormal CD4-positive, CD25-positive NK T cell number

Genes whose perturbation gives this phenotype (1):
- Ubd (ubiquitin D): Ubd<tm1b(EUCOMM)Wtsi>/Ubd<tm1b(EUCOMM)Wtsi>
